positive regulation of chromatin organization (GO:1905269)
Mus musculus, miEAA, GO Annotations indirect mature

microRNAs (2):
mmu-miR-126a-3p, mmu-miR-126a-5p
